# regulation of organelle organization (GO:0033043)

Organism: Saccharomyces cerevisiae
Source: YeastEnrichr library GO Biological Process 2018
Set type: genes annotated to a Gene Ontology biological process

Genes (12):
- SEC12 (Sar family guanine nucleotide exchange factor SEC12)
- SED4 (GTPase-activating protein SED4)
- CDC5 (polo kinase CDC5)
- PCP1 (rhomboid protease PCP1)
- RIM21 (Rim21p)
- LEM3 (Lem3p)
- GEM1 (ERMES complex Ca(2+)-binding regulatory GTPase GEM1)
- NEL1 (GTPase-activating protein NEL1)
- SEC23 (GTPase-activating protein SEC23)
- SAR1 (Arf family GTPase SAR1)
- PEF1 (Pef1p)
- OPT2 (Opt2p)
